# Hermansky-Pudlak syndrome 5

Organism: Mus musculus
Source: Rat Genome Database disease ontology annotations
Evidence codes: IAGP association of genotype and phenotype; ISO sequence orthology

A Hermansky-Pudlak syndrome that has material basis in homozygous mutation in the HPS5 gene on chromosome 11p14.

Genes annotated directly (1):
- Hps5 (HPS5, biogenesis of lysosomal organelles complex 2 subunit 2): IAGP from MouseDO; ISO from OMIM; ISO from ClinVar PMID:12548288

Identifier: DOID:0060543
Synonyms: HPS5; HPS5-RELATED CONDITION; HPS5-RELATED DISORDERS
Parent terms: is a Hermansky-Pudlak syndrome
